microRNA set: L-histidine transport (GO:1902024)
Species: Mus musculus
Database: miEAA, GO Annotations indirect mature

microRNAs (12):
mmu-miR-1195, mmu-miR-1199-5p, mmu-miR-19b-3p, mmu-miR-298-5p, mmu-miR-3089-5p, mmu-miR-30e-5p, mmu-miR-363-5p, mmu-miR-425-5p, mmu-miR-694, mmu-miR-706, mmu-miR-709, mmu-miR-876-5p
